Organism: Homo sapiens
Source: miEAA, GO Annotations indirect mature

microRNAs (156):
hsa-miR-98-3p, hsa-miR-30e-3p, hsa-miR-551b-5p, hsa-miR-5703, hsa-miR-548aj-3p, hsa-miR-3668, hsa-miR-411-3p, hsa-miR-4536-3p, hsa-miR-942-3p, hsa-miR-3662, hsa-miR-6731-5p, hsa-miR-2110, hsa-miR-517c-3p, hsa-miR-3924, hsa-miR-4495, hsa-miR-5007-3p, hsa-miR-5692a, hsa-miR-548aq-3p, hsa-miR-8077, hsa-miR-597-3p, hsa-miR-577, hsa-miR-548ae-3p, hsa-miR-7160-5p, hsa-miR-6732-3p, hsa-miR-6835-3p,
hsa-miR-3154, hsa-miR-4654, hsa-miR-19a-3p, hsa-miR-6505-3p, hsa-let-7b-3p, hsa-miR-548d-3p, hsa-miR-6878-5p, hsa-miR-4265, hsa-miR-7162-3p, hsa-miR-6730-3p, hsa-miR-3942-3p, hsa-miR-517a-3p, hsa-miR-5010-3p, hsa-miR-211-5p, hsa-miR-30a-3p, hsa-miR-19b-3p, hsa-miR-4753-3p, hsa-miR-6759-5p, hsa-miR-149-5p, hsa-miR-548x-3p, hsa-let-7f-1-3p, hsa-miR-6086, hsa-miR-8485, hsa-miR-5683, hsa-miR-877-3p,
hsa-miR-501-5p, hsa-miR-1185-2-3p, hsa-let-7c-3p, hsa-miR-3613-3p, hsa-miR-455-3p, hsa-miR-2113, hsa-miR-4531, hsa-miR-3938, hsa-miR-4277, hsa-miR-4728-3p, hsa-miR-3611, hsa-miR-4296, hsa-miR-5006-3p, hsa-miR-7159-3p, hsa-miR-4789-5p, hsa-miR-6809-3p, hsa-miR-320a-3p, hsa-miR-3163, hsa-miR-410-3p, hsa-miR-1270, hsa-miR-101-3p, hsa-miR-4322, hsa-miR-329-5p, hsa-miR-615-3p, hsa-miR-8085,
hsa-miR-484, hsa-miR-548bb-3p, hsa-miR-5689, hsa-miR-4434, hsa-miR-548c-3p, hsa-miR-642a-3p, hsa-miR-26b-5p, hsa-miR-548z, hsa-miR-4755-5p, hsa-miR-4516, hsa-miR-377-5p, hsa-miR-320e, hsa-miR-6778-5p, hsa-miR-3945, hsa-miR-493-3p, hsa-miR-30d-3p, hsa-let-7f-2-3p, hsa-miR-186-5p, hsa-miR-539-5p, hsa-miR-6832-3p, hsa-miR-517b-3p, hsa-miR-548av-3p, hsa-miR-30a-5p, hsa-miR-6796-5p, hsa-miR-2467-3p,
hsa-miR-1233-5p, hsa-miR-4761-3p, hsa-miR-1306-5p, hsa-miR-3680-3p, hsa-miR-5094, hsa-miR-103a-3p, hsa-miR-190a-3p, hsa-miR-4648, hsa-miR-557, hsa-miR-655-5p, hsa-miR-450b-5p, hsa-miR-17-5p, hsa-miR-30c-5p, hsa-miR-30c-2-3p, hsa-miR-623, hsa-miR-6731-3p, hsa-miR-548ac, hsa-miR-548g-3p, hsa-miR-204-5p, hsa-miR-4769-5p, hsa-miR-578, hsa-miR-584-3p, hsa-miR-362-3p, hsa-miR-3133, hsa-miR-1228-3p,
hsa-miR-1245b-3p, hsa-miR-7-5p, hsa-miR-198, hsa-miR-27b-3p, hsa-miR-34a-3p, hsa-miR-329-3p, hsa-miR-7850-5p, hsa-miR-144-3p, hsa-miR-16-1-3p, hsa-miR-379-3p, hsa-miR-5100, hsa-miR-1185-1-3p, hsa-miR-548h-3p, hsa-miR-3678-3p, hsa-miR-620, hsa-miR-6788-5p, hsa-miR-888-3p, hsa-miR-5011-5p, hsa-miR-30c-1-3p, hsa-miR-1-3p, hsa-miR-507, hsa-miR-92b-3p, hsa-miR-26a-5p, hsa-let-7a-3p, hsa-miR-4663,
hsa-miR-380-3p, hsa-miR-6770-5p, hsa-let-7a-5p, hsa-miR-2117, hsa-miR-642b-3p, hsa-miR-544a

microRNA set: RNA polymerase II C-terminal domain binding (GO:0099122)
